Organism: Homo sapiens
Source: ChIP-Atlas target genes
Method: ChIP-seq peaks within 1 kb of the transcription start site, averaged over public experiments; at most 1,000 genes are listed

Genes ranked by mean peak score (1000):
FBXO32, H1-10, HBP1, NPAS4, HACL1, BTD, NDUFAF6, CCNE2, DHX40, WDR48, SCN11A, WIPI1, SYF2, BNIP3L, TBC1D15, ERLEC1, ASB3, SLC25A26, NOP14, GRK4, XKR7, NKAP, TBC1D17, AKT1S1, MARCHF8,
SNX29, MTRNR2L2, TXNIP, CCDC91, EXOSC5, BCKDHA, YIPF4, THAP5, DNAJB9, PLEKHM3, CBLL1, IQSEC3, TNFAIP1, IFT20, MCM7, AP4M1, INTS1, BCAS3, EXOSC2, HTR5A, TOR1A, ETV5, CHMP1B, DUS2, DDX28,
WDR46, PFDN6, MTRNR2L8, HIBADH, NKIRAS1, KIZ, STRIP1, RBBP5, NR1D2, DUSP11, KLHL24, SART1, UBL7, CCDC28A, CCNDBP1, FRAT2, OSER1, CRBN, FBXO25, GLRA1, LRP2BP, ANKRD37, UTP25, FRAT1, MBTPS1,
PFDN4, DYNLRB2, DHX8, TMEM167B, WDR81, ZNF212, APOL2, YTHDC1, PDPR, BOD1L1, BROX, AIDA, MTMR14, RBM48, PEX1, EAPP, MRPL19, SIRT1, L1CAM, EPHA10, SF3B6, FAM228B, CELSR3, KLHDC2, WEE1,
ZBTB10, ZER1, YIPF2, TIMM29, TMEM242, NCOA5, LARS2, CNNM2, SDHD, MMUT, CENPQ, PI4K2A, HMGB2, CPLX2, ABT1, TFB2M, CNST, SLC25A36, ZNRD2, SSBP1, WDR20, HSP90AA1, FAM53C, CDC25C, TPRG1L,
WDR45, CLCN7, RAB37, MEA1, KLHDC3, YPEL5, UBALD2, CLP1, RHEBL1, CWC25, ATG14, JMY, WDTC1, TEPSIN, NDUFAF8, RECQL, GOLT1B, PIGK, ALG10B, IDH3B, RAD21, JADE2, EZH1, MAPK8IP2, SSU72,
RPL27, FBXO8, CGGBP1, CEP44, C3orf38, ALG10, TBC1D23, JUNB, PHF3, CREBL2, SBDS, PNKD, AAMP, SF3A3, HERPUD1, ATG2A, TNIP1, SNAP25, SUPV3L1, OTUD1, CTSF, TBCEL-TECTA, TBCEL, CCDC146, ZNF585A,
RRP12, TCP1, MRPL18, GHITM, LZTFL1, NME1-NME2, NME1, CCDC86, CENPF, SLC35H1, STX16, XAB2, NUP214, NUF2, IFT172, TMEM59, TSFM, TYW1, RNF103-CHMP3, RMND5A, DERL3, ZNF250, RSF1, AAMDC, TRMT61B,
RPS14, MAZ, CYB5R4, SLC39A7, RXRB, ZNF17, AP3S2, TBL3, TIGD2, SSNA1, FANCD2, ANAPC2, PIH1D1, ABHD4, MNT, TSC1, GFI1B, NUB1, PSMD3, G6PC3, GARRE1, MAGOH, PEX3, ADAT2, ZCCHC7,
BET1, SNRPC, BARHL1, WIPI2, ATG7, IPO4, TMEM208, FBXL9P, DUSP10, CDK5RAP1, STAT1, UCKL1, EIF2S1, ATP6V1D, TIMM9, KIAA0586, FIS1, ING4, RPS7, TAF4B, STARD10, CCDC66, ATG16L1, WASHC2C, HSPBAP1,
NUP153, USP2, UBXN7, SUGP1, MAU2, SNRPB2, NOC4L, DDX51, SETD6, RALBP1, CLNS1A, TWNK, MRPL43, CNPY3, EIF3D, NEMP1, IFT140, CRAMP1, LIN37, FOXJ3, HPCA, PNISR, CHGB, LIN52, ALDH6A1,
TERF2IP, STK35, THOC5, CHIC2, LRIG3, SLC45A4, TRIAP1, XRN1, INTS9, HMBOX1, RNF44, GTF2H3, EIF2B1, RPL31, MXD3, EHBP1, SCNM1, LYSMD1, SNRPE, CWF19L2, COPS7B, TBP, PSMB1, EXO1, TRIB1,
PCMTD1, COQ8A, NFAT5, KARS1, CCDC59, MRPS21, INTS12, GSTCD, TFAP4, CDK11A, AKAP10, ASB8, RPS3A, TMEM230, GTF3C2, VPS52, RPS18, MED23, RPS6KA5, PARL, DGLUCY, NRL, DCAF11, ZNF721, PIGG,
NUP107, INSM2, COPS8, MED6, SDR39U1, NEK7, TFPT, PRPF31, KANSL3, PPIL4, PIGF, CRIPT, ZNF529, NIP7, COG8, ZNF484, RBM22, FBXL20, RTF2, OPA1, ZNF350, USP30, DCP1A, SCRN3, CIRSR,
SEPSECS, POMZP3, ZNF740, CSAD, NEURL2, CTSA, SP2, HEXIM2, RLF, TIMM13, SLC44A1, VNN3P, EIF2S2, DDX49, COPE, IPO11, CHST12, SST, NOP9, DHRS1, TBC1D19, GTF3C3, EPC2, ZNF233, WDR36,
NOL7, CFAP43, TPRA1, MCM2, SLC38A2, BCAS2, STX18, NDUFAF5, ESF1, RRN3, MRPL44, HMGB1, XPC, LSM3, RBM42, ADPGK, ZNF165, TRIM23, TRAPPC13, SPNS1, SHLD3, LDAH, MRPS31, CHMP4B, KRT18,
ZNF668, RPS27L, MRPL40, HIRA, CRTC2, PSMF1, MRPL45, TRIP4, ELF2, TMEM186, PMM2, MKRN1, EDEM2, AQR, TMEM222, LDLR, NFX1, EIF4EBP3, QRICH1, PWP1, WDR74, UAP1, NDUFS2, FMR1, RPS13,
RBL1, ZNF26, POLR2J3, HEXA, DMAP1, BMS1, SRFBP1, REXO5, ERI2, PNPLA7, LRRC59, EPS15, USE1, FRA10AC1, TK1, FBXL3, ZNF646, SLC29A3, ACTR6, ARRDC3, EEF1AKMT4-ECE2, EEF1AKMT4, ALG3, RMI2, TEDC1,
RNMT, MIMS1, UQCC4, UBN2, SLX1B, SLX1A, BOLA2B, BOLA2, ZNF182, SPACA5, KCTD5, SPAST, LSR, KLHL20, TOR1AIP1, NDUFA2, IK, MRPL2, KLC4, ABCA1, SAP30BP, RECQL5, IKZF5, ACADSB, TDP1,
MRPS15, TTC14, GABARAPL1, C6orf89, HPS5, GTF2H1, PRMT5, ATF3, COMMD9, ACOX3, TMEM140, NBR1, RAP2A, EMC4, FBXO38, CKAP2L, PDK2, TBC1D22A, TBC1D13, TOX4, RAB2B, AAR2, TSR3, GNPTG, TTI2,
TSN, SF3B5, NR1H2, CREBRF, CYBA, PDCD11, MAT2B, ATP5MK, RBL2, ZNF461, SERINC1, PKIB, IST1, VMA12, POLDIP2, POLR1H, EXOC2, NDUFS7, BSDC1, TACO1, WBP2, OGA, ZFPL1, RNF38, GMCL1,
DHDDS, CDCA5, NDUFAF1, KDM4D, CWC15, KLHL12, PRRG2, NOSIP, NDE1, MARF1, RIF1, GALK2, CUL4B, ZNF337, CDK4, C19orf53, FRG1, NPPB, RANBP2, GABPA, ATP5PF, TUBD1, RPS6KB1, CHD8, SPOP,
LAMP1, CCDC117, TANK, CNNM3, TUT1, PINX1, TRMT44, HM13, FCF1, AREL1, CACYBP, SURF6, MRPL21, IGHMBP2, TFDP2, SLC24A1, PAXBP1, INTS14, ABCF1, USPL1, RPGRIP1L, FTO, SLC33A1, TBPL1, DDX1,
DNAJC12, XPO7, SLC39A3, ING3, SPRYD4, ATG9A, ANKZF1, RBSN, BDP1, ZNF23, EPB41, TFIP11, PARN, STK32C, LRRC27, UBL5, STK11, ATXN1L, FASTKD1, CRADD, MIEF1, METTL3, MRPL24, SCRT1, LOC388282,
WDR4, MRPL16, BAHCC1, MTF2, AP5Z1, YARS1, S100PBP, RAB5IF, HEATR1, PCOTH, MIPEP, GRN, SPTLC1, CTNNBL1, SERP1, EIF2A, CCAR2, BOLA2-SMG1P6, RBPJ, MTMR9, CTR9, WASF2, MARCHF4, PPP1R11, MOCS3,
DPM1, TEFM, TBL1X, NFIA, PCMTD2, NAA38, HINFP, CYB5D1, RNASEH1, HPCAL1, SPPL3, DDX46, ABTB1, DYNLT2, RSL1D1, ERMARD, ZBTB45, YPEL3, RGPD2, RGPD1, VPS33A, MRPS14, EIF3K, FCHO2, EIF2D,
ZFP91, ATR, CKAP2, WASHC5, OGDHL, NSMCE2, ENOX2, COX16, MYBBP1A, EFCAB11, BBS9, PPP2R3B, ZCCHC4, LHFPL5, DDX50, SERINC3, SEC14L1, GTF2B, FAM227B, DTWD1, GPRC5C, TTI1, RPRD1B, NEK2, SZRD1,
IFTAP, POLR3E, ARB2A, ZSWIM8, RRP15, MKS1, H4C12, FAM149B1, ECD, EFTUD2, DNAAF19, GTF2H2, KIF15, KIAA1143, TATDN3, NSL1, UBQLN4, LAMTOR2, TTF2, PRPF6, RBM28, PALB2, DCTN5, ZCCHC9, CCNA2,
CSTF1, AURKA, TMEM101, SLC35E1, TAF5, MRPL55, XRN2, SUMF1, GTPBP10, NDUFS3, KBTBD4, C18orf21, FBXL4, TUBGCP6, CTDP1, TSSC4, ILF3, EPB41L4B, TIGD1, MOK, EIF4E2, KAT6B, SMG8, LAMTOR5, ATG5,
RPS8, CLPX, ATAD3B, ZSCAN12, UQCC1, CNOT11, TRMT61A, SETD3, CCNK, TAF13, ZBTB40, REXO1, PIBF1, DIS3, DCAF10, SMG1, PIP4P1, VPS50, HEPACAM2, SNRPB, TMBIM6, DHRS7B, EIF2AK3, NCAPD2, MRPL51,
COA3, CNTD1, ISG20, DNAJC19, PPIG, ATP6V0D1, ZMAT2, DDX18, ARID5B, ZNF292, RRM1, RPS20, RB1CC1, TIMM22, GPANK1, CSNK2B, LPXN, MRPL27, EME1, CEP295, AARS2, UNC50, COA5, PDK4, PTPN4,
PDCL, MAF1, GAR1, NR4A2, FAF1, USP19, TRAK2, STRADB, GTF2H2C_2, ARIH1, COPS2, HEXIM1, PCID2, CUL4A, SNRNP70, UBR4, NSA2, GFM2, CCDC9, CLEC16A, RTTN, MECR, CCDC174, EIF1AD, BANF1,
ANKS4B, TSLIG2, CCNL1, MMACHC, INO80B, CCDC163, CDK11B, NDRG1, NUP54, FBXW9, EIF5B, NOL10, MRM3, GLOD4, AIRIM, STC2, NDC80, METTL4, ARL6IP1, FBXO31, PEX26, VTA1, NMBR, ZNG1B, TVP23B,
SEPTIN11, BRAP, ACAD10, KIFC3, GOLGA5, UBA52, MANBAL, CTDSP2, RPL9, LIAS, GOLGB1, UBXN6, STAT3, UTP15, ANKRA2, ZNF394, KATNA1, HEATR5B, GPATCH11, MRPS18C, HELQ, AKAP9, ZNF383, VMAC, PIK3C3,
NDUFA11, WTAP, SOD2, SEC31A, MAML3, SMC3, RBM33, MRPL39, ERCC5, COG2, ZNF688, SRP54, VIRMA, DHX33, CCND3, MCOLN1, SKIDA1, NHLRC1, ZMPSTE24, STAG2, MTERF1, GTF2H2C, SPHK2, RPL18, KDM6A,
DYNC1I2, SPATA2, KLF7, RNF166, CTU2, SENP2, RARS1, SAR1B, DACT3, BCL6, ARRDC4, SNRNP200, PCNA, LSG1, ISY1-RAB43, ISY1, FAM8A1, CLASP1, GRM1, AURKAIP1, LOC101928764, INSR, AP2B1, MTRNR2L9, DNAJC11,
UBE4A, ATOSA, UTP18, MBTD1, IRF2BPL, CDK19, CCZ1B, BUB1B, RPS6KB2, VCPIP1, CLGN, C8orf44-SGK3, ANKRD40, HECA, ERLIN2, E2F6, DSTYK, ATAD2, MRPL17, IARS1, CRNKL1, CFAP61, ITFG2, CCDC77, TOP3B,
PSMD9, HPD, SIRT4, PHF7, MAX, BAP1, THUMPD1, PKN2, SLU7, ACVR2B, PRPF18, BCL2L11, ZNG1A, HAL, TRMT2A, RANBP1, TXNDC9, TBC1D14, TRUB2, STAU1, DDX27, COQ4, GRPEL2, ZNG1E, PAFAH2,
DBI, C2orf76, MFAP3, FAM114A2, HIRIP3, LRRC37A3, RPL29, CDC23, TPD52L2, CCNT1, TMA16, CIC, SUMO1, MAP1LC3B, DRG2, RCL1, GJA10, ZNF133, WFDC3, DNTTIP1, LONP1, COMMD1, CCT4, CATSPERD, SREK1IP1,
RMND1, CWC27, DCPH1, CCNE1, EIF2B3, ZNF778, THOC1, ZNF324, RAB5B, IRF9, WDR75, NRBF2, NDUFA10, MAGOHB, ALKBH3, SGTA, KLHDC4, RSL24D1, STPG1, NIPAL3, MRPL33, IFT38, ERI1, CCNC, KANSL1

Factor: FOXK1 (forkhead box K1)
